# NUDT21

Organism: Homo sapiens
Source: miEAA, NPInter mature

microRNAs (63):
hsa-miR-548g-3p, hsa-miR-135a-5p, hsa-miR-520f-3p, hsa-miR-1468-5p, hsa-miR-513a-3p, hsa-miR-655-3p, hsa-miR-876-5p, hsa-miR-129-5p, hsa-miR-1322, hsa-miR-3163, hsa-miR-499a-3p, hsa-miR-567, hsa-miR-589-3p, hsa-miR-28-3p, hsa-miR-410-3p, hsa-miR-27b-3p, hsa-miR-431-3p, hsa-miR-1251-5p, hsa-miR-148a-3p, hsa-miR-3167, hsa-miR-181c-3p, hsa-miR-379-3p, hsa-miR-411-3p, hsa-miR-425-3p, hsa-miR-548o-3p,
hsa-miR-513b-5p, hsa-miR-4276, hsa-miR-409-3p, hsa-miR-891b, hsa-miR-4429, hsa-miR-181b-5p, hsa-miR-4327, hsa-miR-4262, hsa-miR-617, hsa-miR-135b-3p, hsa-miR-548x-3p, hsa-miR-577, hsa-miR-1323, hsa-miR-297, hsa-miR-616-3p, hsa-miR-561-3p, hsa-miR-373-3p, hsa-miR-181a-3p, hsa-miR-4311, hsa-miR-633, hsa-miR-1178-3p, hsa-miR-2113, hsa-miR-3119, hsa-miR-181d-5p, hsa-miR-3116,
hsa-miR-103a-2-5p, hsa-miR-1193, hsa-miR-548p, hsa-miR-182-3p, hsa-miR-432-3p, hsa-miR-520a-3p, hsa-miR-4303, hsa-miR-320d, hsa-miR-638, hsa-miR-320c, hsa-miR-367-3p, hsa-miR-320b, hsa-miR-143-3p
